# ZNF19 human tf ARCHS4 coexpression

Organism: Homo sapiens
Source: Enrichr library ARCHS4 TFs Coexp
Set type: genes whose expression correlates most with the named gene across public RNA-seq samples
Resource: http://amp.pharm.mssm.edu/archs4

Genes (299):
SERP2 SENP7 ATP1A4 MYCBPAP INO80C PCDHB1 EFCAB12 TMEM116 IZUMO2 CYB5R5 SPATA6L SPIRE2 XPNPEP3 UBOX5 GLIPR1L2 FAM161A AC113404.1 HCAR1 RP11-366M4.2 OR11A1 ASB18 CCDC30 ZBTB8B CFAP97D1 XKR9
RPL12P25 FAM27E3 FRG2 DPY19L2P2 RPL21P11 DCDC1 C1orf167 SLC27A5 ZC3H11D C4orf36 PTPRVP PEX26 RP11-432B6.1 B3GALNT2 MIPOL1 RP11-586D19.1 F2RL3 MCF2L2 NICOL1 TRIM3 FBXO24 TTC7B C2orf81 MTRFR PDP2
KIAA2012 TRPV1 FRMPD1 TUSC3 AC111200.2 ZNF471 RUFY3 RP5-1000K24.2 ZNF26 ORC4 ASTN2 TMSB10P2 AP4S1 HUNK ARL16 PCDHA4 METTL2B TTC34 CHPF2 SPATA17 LRRC74B SCLY SHISA9 SHROOM4 TPTE2P2
ZNF793 NUGGC RPL13P ODF2L MAS1 ZNF445 CEP89 FSIP2 FAM86EP AP005901.1 YWHAQP5 RNFT2 CDH12P1 ADAMTSL3 AKR1B15 AKR1B10P2 SCUBE1 GYG2P1 PKD1L2 PPIAL4G RP11-77H9.1 DUXAP7 RP11-455G16.1 GADL1 ZNF829
ELOBP1 RP1-76C18.1 RP4-591B8.2 USHBP1 FAM47E RP11-749H20.3 HELB RP11-551L14.4 LINC02898 TMEM212 RPL12P28 HNRNPA1P54 MRPS33 ABCA9 COX7B EFCAB6 FBXO30 CTD-2554C21.2 LRRC57 PRR19 RASEF IBA57 CNIH2 TMEM78 SYNDIG1
FRK MMP16 NOL11 RASGRP3 ZNF382 RP11-974F13.1 CCDC122 OLA1P3 BICRAL SLC14A2 REXO1L1P INTU FOXL2NB AC017078.1 TNPO1P2 WDPCP CDH12P4 CCDC125 MTCO2P2 MYO15A GTF2IRD2 RP11-130L8.3 RP11-177B4.1 SLC68A2P RP11-536C10.3
RP11-296O14.1 CSTPP1 GS1-466O4.2 RP11-159D12.5 CTB-47B11.1 HIGD1AP17 ARL10 RP11-569G9.7 AL023806.1 ADAM32 ACBD7 GALR1 TCEANC2 BTBD19 RP11-307A17.2 KIR3DX1 HERC2P8 KCNV1 CES4A ZKSCAN3 RP11-83J16.3 SP4 TEX9 ZDHHC15 NXPH2
GSTT4 ZNF969P CCNB3P1 PGBD4 RP11-34P1.1 RP11-959F10.5 HTN1 STK33 KCNJ6 KRTAP9-6 RPL19P11 AC008072.1 MROH7 ZNF556 RPS26P8 TCAF2 CHST12 SLC35E3 MGAT4C GSG1 KCNC1 SMAD2 TSLIG3C MYLK3 STAG3L5P
FAM221A FBXL18 FAM169BP RP11-312B8.2 ALG11 RP11-67P15.1 AC073065.3 AC092933.4 TPH2 GNRHR2 CLN5 HERC2P5 PDE4C AP001052.1 SUZ12P1 PPP5D1P SEPTIN7P2 RP11-157L10.1 ZNF791 FAM241A NLN RPL35P9 CFAP221 ANGPT4 MC2R
PTH2R HMGB3 CCDC169 ZDHHC8BP ZRSR2 RPS6KA5 CATSPERB WFDC1 AC110926.4 TRGVB C2orf92 PATE4 ZNF891 CDH12P3 WTIP AP000721.4 RPS3AP53 FTO ASB3 RP11-484L7.2 FAM228B FBXO15 OR7D2 ACOT11 RP11-974F13
RP1-34L19.1 RP11-366L18.1 TEX35 TMEM192 UVRAG AC079922.2 CAVIN4 PNPT1P1 CTC-479C5.11 KCNRG CNKSR3 YIPF4 ZNF527 ZNF585B RP11-74M13.4 TMEM213 ZNF506 CCDC144A CA5A AC019084.7 CFAP69 TOGARAM2 CRYBB2P1 ST6GAL1 CRPPA
KIF6 TNPO1P3 KLHL33 LYG2 PSMC1P5 KIN ZNF716 LA16C-431H6.6 SLC6A1 DPH1 EFCAB3 RP11-319C21.1 PCDHGA6 NPFFR1 RPS3AP42 CFAP92 ADGRF5P1 RP11-153M7.3 HTRA4 MRPS31P5 MBD5 ZNF670-ZNF695 OLA1P2 RORB
